Organism: Homo sapiens
Source: Harmonizome dataset DGIdb Drug Targets 2026
Set type: drug
Association: protein-drug associations by data aggregation and curation
Measurement: association by data aggregation

Genes (12):
SLCO2B1, SLCO1B3, HSP90AB1, SLCO1B1, F2, HSP90AA1, ABCB1, ALDH1A1, HSD17B10, GMNN, EHMT2, CYP3A4

Gene list: SILIBININ
Link: https://dgidb.org/results?searchType=drug&searchTerms=SILIBININ
